Thromboembolism
Homo sapiens, Harmonizome dataset HuGE Navigator Gene-Phenotype Associations

The formation of a blood clot inside a blood vessel that subsequently travels through the blood stream from the site where it formed to another location in the body, generally leading to vascular occlusion at the distant site. (Human Phenotype Ontology, HP_0001907)

Set type: phenotype
Association: gene-phenotype associations by automated GWAS curation
Measurement: genetic association by text-mining

Genes (67):
ABO, ACE, ADRB2, AGBL1, APOA4, APOE, CALU, CRP, CYP2C19, CYP2C9, CYP4F2, EDEM2, EPHX1, F11, F12, F13A1, F13B, F2, F5, F7, F8, FCGR2A, FGA, FGB, FGG,
GGCX, GP1BA, GPX3, HABP2, HLA-A, HLA-B, HLA-DPB1, HLA-DQA1, HLA-DQB1, HLA-DRB1, HRG, IL10, ITGA1, ITGA2, ITGA3, ITGB3, JAK2, KNG1, LPA, LRP1, MTHFR, MTR, MTRR, NFKBIL1, P2RY1,
P2RY12, PLAT, PROC, PROCR, PROZ, SELE, SELP, SELPLG, SERPINA1, SERPINA10, SERPINC1, SERPINE1, SLC19A1, TFPI, THBD, VKORC1, VWF
